Gene list: dysphagia
Species: Homo sapiens
Database: Harmonizome dataset HPO Gene-Disease Associations
Description: Difficulty in swallowing. (Human Phenotype Ontology, HP_0002015)
Link: http://compbio.charite.de/hpoweb/showterm?id=HP:0002015
Set type: phenotype
Association: gene-phenotype associations by mapping disease genes to disease phenotypes
Measurement: association by data aggregation

Genes (117):
- ACOX1 (acyl-CoA oxidase 1)
- ACTA1 (actin alpha 1, skeletal muscle)
- ACTG2 (actin gamma 2, smooth muscle)
- AFG3L2 (AFG3 like matrix AAA peptidase subunit 2)
- ALS2 (alsin Rho guanine nucleotide exchange factor ALS2)
- AR (androgen receptor)
- ARX (aristaless related homeobox)
- ATP1A3 (ATPase Na+/K+ transporting subunit alpha 3)
- ATP7B (ATPase copper transporting beta)
- ATXN1 (ataxin 1)
- ATXN10 (ataxin 10)
- ATXN2 (ataxin 2)
- ATXN3 (ataxin 3)
- ATXN7 (ataxin 7)
- ATXN8 (ataxin 8)
- ATXN8OS (ATXN8 opposite strand lncRNA)
- CACNA1A (calcium voltage-gated channel subunit alpha1 A)
- CAVIN1 (caveolae associated protein 1)
- CHAT (choline O-acetyltransferase)
- CHCHD10 (coiled-coil-helix-coiled-coil-helix domain containing 10)
- CHD7 (chromodomain helicase DNA binding protein 7)
- CHMP1A (charged multivesicular body protein 1A)
- CHMP2B (charged multivesicular body protein 2B)
- CHRNA1 (cholinergic receptor nicotinic alpha 1 subunit)
- CHRNB1 (cholinergic receptor nicotinic beta 1 subunit)
- CHRND (cholinergic receptor nicotinic delta subunit)
- CHRNE (cholinergic receptor nicotinic epsilon subunit)
- CLCN1 (chloride voltage-gated channel 1)
- COL7A1 (collagen type VII alpha 1 chain)
- COLQ (collagen like tail subunit of asymmetric acetylcholinesterase)
- CTNS (cystinosin, lysosomal cystine transporter)
- CYP27A1 (cytochrome P450 family 27 subfamily A member 1)
- DDHD2 (DDHD domain containing 2)
- DMPK (DM1 protein kinase)
- DNAJB6 (DnaJ heat shock protein family (Hsp40) member B6)
- FBXL4 (F-box and leucine rich repeat protein 4)
- FTL (ferritin light chain)
- GBA1 (glucosylceramidase beta 1)
- GCH1 (GTP cyclohydrolase 1)
- GJB1 (gap junction protein beta 1)
- GMPPA (GDP-mannose pyrophosphorylase A)
- GNAI3 (G protein subunit alpha i3)
- GNS (glucosamine (N-acetyl)-6-sulfatase)
- GUCY1A1 (guanylate cyclase 1 soluble subunit alpha 1)
- HGSNAT (heparan-alpha-glucosaminide N-acetyltransferase)
- HPRT1 (hypoxanthine phosphoribosyltransferase 1)
- IRX5 (iroquois homeobox 5)
- KAT6B (lysine acetyltransferase 6B)
- KCND3 (potassium voltage-gated channel subfamily D member 3)
- KCNK9 (potassium two pore domain channel subfamily K member 9)
- KIT (KIT proto-oncogene, receptor tyrosine kinase)
- LIFR (LIF receptor subunit alpha)
- LMNB1 (lamin B1)
- MAPT (microtubule associated protein tau)
- MATR3 (matrin 3)
- MECP2 (methyl-CpG binding protein 2)
- MED17 (mediator complex subunit 17)
- MEGF10 (multiple EGF like domains 10)
- MID1 (midline 1)
- MPZ (myelin protein zero)
- MUSK (muscle associated receptor tyrosine kinase)
- MYH8 (myosin heavy chain 8)
- MYOT (myotilin)
- NEB (nebulin)
- NOTCH3 (notch receptor 3)
- NPC1 (NPC intracellular cholesterol transporter 1)
- NPC2 (NPC intracellular cholesterol transporter 2)
- NUP62 (nucleoporin 62)
- OPTN (optineurin)
- PABPN1 (poly(A) binding protein nuclear 1)
- PANK2 (pantothenate kinase 2)
- PCNA (proliferating cell nuclear antigen)
- PDGFRA (platelet derived growth factor receptor alpha)
- PDP1 (pyruvate dehydrogenase phosphatase catalytic subunit 1)
- PFN1 (profilin 1)
- PLA2G6 (phospholipase A2 group VI)
- PLP1 (proteolipid protein 1)
- PNKD (PNKD metallo-beta-lactamase domain containing)
- POLG (DNA polymerase gamma, catalytic subunit)
- POLR3A (RNA polymerase III subunit A)
- PRKCG (protein kinase C gamma)
- PRKRA (protein activator of interferon induced protein kinase EIF2AK2)
- PRNP (prion protein (Kanno blood group))
- PRPS1 (phosphoribosyl pyrophosphate synthetase 1)
- PSAP (prosaposin)
- PSEN1 (presenilin 1)
- PTS (6-pyruvoyltetrahydropterin synthase)
- QDPR (quinoid dihydropteridine reductase)
- RAPSN (receptor associated protein of the synapse)
- REEP1 (receptor accessory protein 1)
- RRM2B (ribonucleotide reductase regulatory TP53 inducible subunit M2B)
- SCARB2 (scavenger receptor class B member 2)
- SDHB (succinate dehydrogenase complex iron sulfur subunit B)
- SDHC (succinate dehydrogenase complex subunit C)
- SELENON (selenoprotein N)
- SEMA3E (semaphorin 3E)
- SETX (senataxin)
- SLC19A3 (solute carrier family 19 member 3)
- SLC52A2 (solute carrier family 52 member 2)
- SLC52A3 (solute carrier family 52 member 3)
- SLC9A6 (solute carrier family 9 member A6)
- SOD1 (superoxide dismutase 1)
- SPG11 (SPG11 vesicle trafficking associated, spatacsin)
- SPG21 (SPG21 abhydrolase domain containing, maspardin)
- SPG7 (SPG7 matrix AAA peptidase subunit, paraplegin)
- SYT14 (synaptotagmin 14)
- TARDBP (TAR DNA binding protein)
- TBP (TATA-box binding protein)
- TIMM8A (translocase of inner mitochondrial membrane 8A)
- TPM3 (tropomyosin 3)
- TUBB4A (tubulin beta 4A class IVa)
- TWNK (twinkle mtDNA helicase)
- VAMP1 (vesicle associated membrane protein 1)
- VAPB (VAMP associated protein B and C)
- VPS13A (vacuolar protein sorting 13 homolog A)
- WFS1 (wolframin ER transmembrane glycoprotein)
- YARS2 (tyrosyl-tRNA synthetase 2)
